Compound: ONTERNABEZ
Species: Homo sapiens
Database: DGIdb

Targets (4):
- CNR2 (cannabinoid receptor 2): agonist; GuideToPharmacology
- GLRA1 (glycine receptor alpha 1): inhibitor; DTC, GuideToPharmacology
- GLRA2 (glycine receptor alpha 2): inhibitor; DTC, GuideToPharmacology
- GLRA3 (glycine receptor alpha 3): inhibitor; GuideToPharmacology
